ZNF165 (zinc finger protein 165)
Homo sapiens, ChEA3 tissue library, prostate

Content: genes co-expressed with the factor in samples of this tissue

Co-expressed genes (300):
ZSCAN12P1, GCLM, C3orf52, TNFRSF21, ARL14, PPP4R4, IL13RA2, ITGA2, RAB9A, CDYL, PMAIP1, GK, KLF5, ALOXE3, CDK7, IL1RN, HMOX1, LURAP1L, KPNA7, CEACAM1, FOXQ1, CD55, RAP2B, CXCL17, SMCO2,
CEACAM6, SQOR, SGPP2, GAPDHP49, RAET1L, MXD1, GSDMC, LIPM, CASP3, COQ10B, DHX32, OXSR1, SLC9C1, RPS2P44, NCK1, SERPINB4, GAREM1, SERTAD2, SELENOK, ANXA1, GCSAM, SACK1B, PRDM1, EDN1, NXPE2,
BMP2, AC007041.2, SERPINB3, ELF1, LCN2, ABI1, SERPINB8, FBXW10B, DHRS9, DDX47, ABHD3, CTC-287O8.1, C4orf17, TNFAIP3, RP11-62J1.3, NFKB1, BIRC3, TMPRSS11D, NEURL3, DAPP1, NFKBIA, DUSP10, RP11-113K21.3, VNN1, IRAK2,
BMS1P8, PLIN2, RP11-314N13.10, FTLP14, RIOK3, CLINT1, ZFAND2A, PITPNB, ADGRF1, MYO5B, ZXDB, CMAS, MYO1B, RAB1A, SRFBP1, SLK, CEACAM5, HBEGF, RP11-247I13.6, KCNK1, SYF2P2, PPTC7, RNASE7, PLAUR, UTP3,
HIVEP2, TTC9, OTUD4, TBP, IFNGR1, RP11-689E3.2, SERPINB2, FTH1, MPZL3, GALNT5, PDCD10, TIFA, ATP5MFP6, JPH1, MALL, VGLL1, BCL10, NFE2L2, MSX2, NCCRP1, OSER1, ZSWIM6, SGMS2, KCMF1, RP11-640B6.1,
TMEM92, PLCXD2, TANK, ARHGAP42, VPS4B, AKIRIN2, YWHAQP6, RPL7P25, CXCL8, IFNA20P, THAP2, SETD9, NOP56P3, WDR95P, NR1D1, CXCL1, TFG, TRMT11, SELENOS, BTG3, ADGRF4, SESTD1, MYZAP, USP38, MACC1,
EPHX3, LMO7, FOXN2, SQSTM1, ABHD17B, ACVR1, IL36RN, RP2, CDV3, CCNYL1, TM2D2, CLDN1, KRTAP3-1, MET, RP1-34B20.19, TP53BP2, ANKRD22, IL7, TMEM41B, AL022067.1, NIP7, MAPK6P3, DSG2, TXN, ITGB8,
AC010733.5, TACSTD2, DNAJB11, DNER, RAB7A, LYPD3, KRT12, TMPRSS11A, B3GNT3, NIPAL1, ADORA2B, CTA-276O3.4, GPR87, RP11-385D13.1, FBXO30, SAT1, RP11-15J10.1, STAM, MAPK6, MAP3K8, NCOA7, SNAI2, ZDHHC13, UNC50, SLC34A2,
RIPK2, NUP50, AC112229.1, DPH3, IL20, WARS1P1, TM4SF1, BCL2L10, HIGD1A, WASL, SLC7A11, SLC20A2, SLC35B3, CTD-2207O23.3, CAB39, NLRP7, RP11-50D9.4, DNAJA1, IFNGR2, AHR, OVOL1, IL1R2, CYSTM1, PANX1, CD274,
BMS1P11, DERA, IL36B, ELK3, RP11-638I2.10, USO1, PNPLA8, PDCL3, CHMP2B, UGDH, ERO1A, RHOA, CCL7, UTP25, UBE2D3, MED21, VN1R11P, KRTAP3-2, PPP2CA, UTP15, CLCF1, RPL31P20, BMS1P13, MPHOSPH6, KIF2A,
RP11-214K3.5, SERPINB1, ABHD5, SOWAHC, TGS1, RCOR1, LYN, NOL7, ZBTB2, APOBEC3A, EID3, TLCD3A, RSL24D1P8, CDKN2B, EGR4, ARHGAP21, RAC1, HMGN1P17, PSMD14, RASSF9, AVEN, LARP1B, SEC24B, GOLGA7, CERS3,
RP11-411G2.1, AKR1C1, CTB-50E14.5, TNF, ATP1B3, IFNE, CCL20, BMAL2, NOAZFP, CLCA4, SERPINE3, KRT78, MED10, SIAH2, BACH2, PRPS1P2, STN1, SUCLA2, LGALS3, S100A10, GALNT4, TMPRSS7, HCCS, GCNT3, RAB32
